# glycine cleavage complex (GO:0005960)

Organism: Mus musculus
Source: miEAA, GO Annotations indirect mature

microRNAs (1):
- mmu-miR-362-5p
